Term: Cor pulmonale
Species: Homo sapiens
Database: DISEASES (Jensen lab), knowledge channel; confidence from 1 to 5
Description: A congestive heart failure that involves a failure of the right side of the heart and is characterized by an enlargement of the right ventricle of the heart as a response to increased resistance or high blood pressure in the lungs.
Identifier: DOID:8515
Synonyms: cardiopulmonary disease; pulmonary heart disease
Parent terms: is a congestive heart failure
Child terms with annotated genes: chronic pulmonary heart disease (10)

Genes annotated directly: confidence 5, MedlinePlus (10):
- ACVRL1 (activin A receptor like type 1)
- BMPR1B (bone morphogenetic protein receptor type 1B)
- BMPR2 (bone morphogenetic protein receptor type 2)
- CAV1 (caveolin 1)
- CBLN2 (cerebellin 2 precursor)
- EIF2AK4 (eukaryotic translation initiation factor 2 alpha kinase 4)
- ENG (endoglin)
- KCNA5 (potassium voltage-gated channel subfamily A member 5)
- KCNK3 (potassium two pore domain channel subfamily K member 3)
- SMAD9 (SMAD family member 9)
